tryptophan synthase activity
Arabidopsis thaliana, Gene Ontology annotations

Catalysis of the reaction: L-serine + (1S,2R)-1-C-(indol-3-yl)glycerol 3-phosphate = L-tryptophan + glyceraldehyde 3-phosphate + H2O.

Identifier: GO:0004834
Parent terms: is a hydro-lyase activity
Aspect: molecular function
Evidence codes: IBA biological aspect of ancestor; IDA direct assay; IEA electronic annotation; IMP mutant phenotype; ISS sequence or structural similarity

Genes annotated directly (6):
- AT4G02610 (Aldolase-type TIM barrel family protein): enables, IDA PMID:18844775; IEA; IBA
- AT5G28237 (Pyridoxal-5'-phosphate-dependent enzyme family protein): contributes to, IBA | enables, IEA
- TSA1: enables, IDA PMID:7476868; IEA; IBA
- TSB1 (tryptophan synthase beta-subunit 1): enables, IDA PMID:1840915; IMP PMID:1840915; IEA
- TSB2 (tryptophan synthase beta-subunit 2): enables, IMP PMID:1840915; IEA; ISS PMID:1840915
- TSBtype2 (tryptophan synthase beta type 2): enables, IEA
